Organism: Homo sapiens
Source: Harmonizome
curated annotations of genes with biological processes

ARL8B, CES1, PIP4K2A, SYT7, TPCN2 (vesicle-mediated cholesterol transport)
C5AR2, DPP4, SLAMF8, SLIT2, TNFAIP6 (negative regulation of neutrophil migration; Any process that stops, prevents or reduces the frequency, rate or extent of neutrophil migration. (Gene Ontology, GO_1902623))
IRX3, TBX5 (His-Purkinje system cell differentiation; The process in which a relatively unspecialized cell acquires the specialized structural and/or functional features of a cell of the His-Purkinje system. These cells form the fibers regulate cardiac muscle contraction in the ventricles. (Gene Ontology, GO_0060932))
SAMHD1 (dATP metabolic process; The chemical reactions and pathways involving dATP, deoxyadenosine triphosphate (2'-deoxyadenosine 5'-triphosphate). (Gene Ontology, GO_0046060))
ADAM9, DCSTAMP, TREM2, TYROBP (regulation of macrophage fusion; Any process that modulates the frequency, rate or extent of macrophage fusion. (Gene Ontology, GO_0034239))
BCL6, FOXJ1, MEF2C, RC3H1, TNFAIP3 (regulation of germinal center formation; Any process that modulates the frequency, rate, or extent of germinal center formation. (Gene Ontology, GO_0002634))
NUDT11, NUDT3, NUDT4, NUDT9 (diadenosine hexaphosphate metabolic process)
ADM, BMPR2, DOCK4, DOCK5 (negative regulation of vasoconstriction; Any process that stops, prevents, or reduces the frequency, rate or extent of vasoconstriction. (Gene Ontology, GO_0045906))
CCDC154, IGF1, PHOSPHO1 (bone mineralization involved in bone maturation; The deposition of hydroxyapatite, involved in the progression of the skeleton from its formation to its mature state. (Gene Ontology, GO_0035630))
INPP5D (negative regulation of neutrophil differentiation)
ACVRL1, CCM2, CSNK2B, CTNNB1, PRKD2, RHOB (morphogenesis of an endothelium; The process in which the anatomical structure of an endothelium is generated and organized. Endothelium refers to the layer of cells lining blood vessels, lymphatics, the heart, and serous cavities, and is derived from bone marrow or mesoderm. Corneal endothelium is a special case, derived from neural crest cells. (Gene Ontology, GO_0003159))
AZIN1, AZIN2, ODC1 (putrescine biosynthetic process from ornithine; The chemical reactions and pathways resulting in the formation of putrescine, 1,4-diaminobutane by decarboxylation of ornithine. (Gene Ontology, GO_0033387))
NUCKS1, PRDM9, RNF212, TEX11 (gene conversion; A DNA recombination process that results in the unidirectional transfer of genetic material from a donor sequence to a highly homologous acceptor. (Gene Ontology, GO_0035822))
OPRM1 (negative regulation of Wnt protein secretion; Any process that stops, prevents, or reduces the frequency, rate or extent of the controlled release of a Wnt protein from a cell. (Gene Ontology, GO_0061358))
NPR3 (osteoclast proliferation; The multiplication or reproduction of osteoclasts, resulting in the expansion of an osteoclast cell population. An osteoclast is a specialized phagocytic cell associated with the absorption and removal of the mineralized matrix of bone tissue, which typically differentiates from monocytes. (Gene Ontology, GO_0002158))
AP3D1, ITSN1, ITSN2 (synaptic vesicle recycling via endosome)
ALOX15B, ANXA1, SHH, SOX9 (prostate gland development; The process whose specific outcome is the progression of the prostate gland over time, from its formation to the mature structure. The prostate gland is a partly muscular, partly glandular body that is situated near the base of the mammalian male urethra and secretes an alkaline viscid fluid which is a major constituent of the ejaculatory fluid. (Gene Ontology, GO_0030850))
SIRT5 (protein demalonylation; The removal of a malonyl group (CO-CH2-CO), from an amino acid residue within a protein or peptide. (Gene Ontology, GO_0036046))
SHMT1 (response to tetrahydrofolate)
NEFH, NEFL, NEFM (neurofilament bundle assembly; The assembly of neurofilaments into bundles, in which the filaments are longitudinally oriented, with numerous crossbridges between them. Neurofilament bundles may be cross-linked to each other, to membrane-bounded organelles or other cytoskeletal structures such as microtubules. (Gene Ontology, GO_0033693))
CHRNB2, CNTNAP4, FLOT1 (regulation of synaptic transmission, dopaminergic; Any process that modulates the frequency, rate or extent of dopaminergic synaptic transmission, the process of communication from a neuron to another neuron across a synapse using the neurotransmitter dopamine. (Gene Ontology, GO_0032225))
EGR1 (glomerular mesangium development)
PAX2, RET (positive regulation of metanephric glomerulus development; Any process that increases the rate, frequency or extent of metanephric glomerulus development, the progression of the metanephric glomerulus over time from its initial formation until its mature state. The metanephric glomerulus is a capillary tuft surrounded by Bowman's capsule in nephrons of the vertebrate kidney, or metanephros. (Gene Ontology, GO_0072300))
ADPRS (peptidyl-serine ADP-deribosylation)
GOLPH3, LARP1 (response to rapamycin)
KRT5 (intermediate filament polymerization or depolymerization)
PHPT1 (peptidyl-histidine dephosphorylation; The removal of phosphoric residues from peptidyl-O-phospho-L-histidine to form peptidyl-histidine. (Gene Ontology, GO_0035971))
APOA4, LPCAT3, MTTP (chylomicron assembly; The aggregation and arrangement of proteins and lipids in the intestine to form a chylomicron. (Gene Ontology, GO_0034378))
CFAP418, CDHR1, MFSD2A (photoreceptor cell morphogenesis; The process in which the structures of a photoreceptor cell are generated and organized. This process occurs while the initially relatively unspecialized cell is acquiring the specialized features of a photoreceptor cell, a sensory cell that reacts to the presence of light. An example of this is found in Drosophila melanogaster. (Gene Ontology, GO_0008594))
RRAS, RUNX1, SPI1, TET2, TOX (leukocyte differentiation; The process in which a relatively unspecialized hemopoietic precursor cell acquires the specialized features of a leukocyte. A leukocyte is an achromatic cell of the myeloid or lymphoid lineages capable of ameboid movement, found in blood or other tissue. (Gene Ontology, GO_0002521))

Collection: GO Biological Process Annotations 2023
